# mitochondrion organization

Organism: Bos taurus
Source: Gene Ontology annotations
Aspect: biological process
Evidence codes: IBA biological aspect of ancestor; IEA electronic annotation; IMP mutant phenotype; ISS sequence or structural similarity

A process that is carried out at the cellular level which results in the assembly, arrangement of constituent parts, or disassembly of a mitochondrion; includes mitochondrial morphogenesis and distribution, and replication of the mitochondrial genome as well as synthesis of new mitochondrial components.

Genes annotated directly (10):
- NOA1A (nitric oxide associated 1 A): involved in, IEA; ISS
- NOS3 (nitric oxide synthase 3): involved in, IMP PMID:12574632
- ATAD3A (ATPase family, AAA domain containing 3A): involved in, IBA; IEA
- PARK7 (Parkinsonism associated deglycase): involved in, ISS; IEA
- STOML2 (stomatin like 2): involved in, ISS; IBA
- LETMD1 (LETM1 domain containing 1): involved in, IEA; ISS
- LONP1 (lon peptidase 1, mitochondrial): involved in, IEA; IBA
- TMEM11 (transmembrane protein 11): involved in, IEA; ISS
- MSTO1 (misato mitochondrial distribution and morphology regulator 1): involved in, IEA; ISS; IBA
- PYROXD2 (pyridine nucleotide-disulphide oxidoreductase domain 2): involved in, ISS; IEA

Genes annotated directly: involved in, IEA (38):
MTX3, PHKG1, SUPV3L1, SLC25A46, PID1, PRDX3, MTCH2, LRRK2, MTFR2, HSD17B10, CHCHD10, RAB38, MFN1, MARCKS, CEP89, CNTNAP1, BCS1L, CLUH, TERT, FANCG, FIS1, MTX1, LIG3, WDR81, GSK3B,
PNPT1, OPA1, MIEF2, PPARGC1A, HTRA2, MFN2, MYH14, RHOT1, EDNRA, MIEF1, EDN1, VPS54, RHOT2

Genes annotated directly: involved in, ISS (7):
- CAV2 (caveolin 2)
- CXADR (CXADR Ig-like cell adhesion molecule)
- GABPB1 (GA binding protein transcription factor subunit beta 1)
- MTM1 (myotubularin 1)
- RAB3A (RAB3A, member RAS oncogene family)
- SLC25A33 (solute carrier family 25 member 33)
- WASF1 (WASP family member 1)

Genes annotated directly: involved in, IBA (6):
- PTCD2 (pentatricopeptide repeat domain 2)
- LETM1 (leucine zipper and EF-hand containing transmembrane protein 1)
- ADCK1 (aarF domain containing kinase 1)
- LETM2 (leucine zipper and EF-hand containing transmembrane protein 2)
- PHB2 (prohibitin 2)
- PHB1 (prohibitin 1)

Further genes annotated to more specific terms (153):
FASTKD3, HIGD1A, AIFM2, ATP5F1D, NDUFS5, DNAJC11, COX14, OMA1, A0A3Q1MR62, CHCHD6, ATP23, NAIF1, SDHAF3, COX16, SURF1, ND5, TIMM29, HIGD1C, STMP1, SIRT3, TMEM126A, BCL2, MAIP1, LOC615277, LYRM2,
UQCC5, NDUFAF8, ND4, NDUFS7, VPS35, TMEM186, PISD, HSPD1, MTFR1, MT-ND5, OCIAD2, NDUFS8, UQCC6, LOC101907436, TIMM13, RCC1L, APOOL, SCO2, NDUFS2, COX7A1, SCO1, COA5, BBC3, TMEM126B, PRELID3B,
ROMO1, OXA1L, NDUFAF2, BAX, VDAC2, COX11, GGCT, DNM1L, PMAIP1, NDUFS4, BAK1, NDUFAF5, NDUFS1, LYRM7, BNIP3, TIMM9, TTC19, UQCC4, SAMM50, NDUFAF3, APOO, TIMMDC1, UCP2, MIGA1, NDUFA6,
A0A3Q1LRT3, BCL2A1, CHCHD7, GDAP1, DMAC2, COA6, MIMS1, ND2, ND6, SFN, PET100, TIMM50, TMEM223, IMMT, TIMM21, COX7A2L, SPATA18, BLOC1S2, COX19, MFF, BID, COA7, CIBAR1, TIMM8A, COX20,
ATG3, NDUFC2, NDUFAF6, COA4, THG1L, MICOS10, BCL2L2, ATPAF2, BCL2L10, SMIM20, CHCHD4, NUBPL, COA8, A0A3Q1M3Y5, MTFR1L, TIMM10B, A0AAA9TA81, THEM4, ECSIT, BNIP3L, SDHAF2, NOL3, UQCC2, TMEM70, COA3,
LOC100335467, MIGA2, FOXRED1, LOC101904447, DMAC1, STPG1, MTLN, UQCC1, TIMM22, NDUFAF7, CHCHD3, FMC1, SPATA19, NDUFAF4, ATF2, PLD6, STARD7, LOC788501, IP6K3, MUL1, SDHAF1, UQCC3, MT-ND1, TIMM10, F1MV39,
NDUFAF1, RAB5IF, NDUFS3

Identifier: GO:0007005
Synonyms: mitochondria organization; mitochondrial biogenesis; mitochondrial organization; mitochondrion biogenesis; mitochondrion organisation
Parent terms: is a organelle organization
Child terms with annotated genes: mitochondrial fission (10); mitochondrial membrane organization (30); mitochondrial fusion (13); apoptotic mitochondrial changes (31); sperm mitochondrion organization (1); mitochondrial respiratory chain complex assembly (90); mitochondrial protein catabolic process (5); mitochondrial respirasome assembly (10)
